collagen disease
Drosophila melanogaster, Alliance of Genome Resources disease annotations

A connective tissue disease that characterized by connective tissue disease that has material basis in inheritable defects in collagen.

Identifier: DOID:854
Synonyms: collagen diseases; collagen disorder
Parent terms: is a connective tissue disease
Child terms with annotated genes: Alport syndrome (3); osteogenesis imperfecta (25); Ehlers-Danlos syndrome (8); mixed connective tissue disease (3); scleroderma (55); epidermolysis bullosa dystrophica (1); Keloid (1)
Evidence codes: IEA electronic annotation

Associated genes (7):
- cact (cactus): implicated, CEA (P{TRiP.GL00627}unspecified) PMID:26090908; CEA (Df(2L)r10|cact<4>) PMID:26090908
- CG43366 (uncharacterized protein): marker via orthology, IEA based on SERPINF1 (Hsa)
- Col4a1 (Collagen type IV alpha 1): implicated, CEA (Col4a1<DTS-L3>) PMID:31623094; CEA (Col4a1<DTS-L3>) PMID:29651426; CEA (Col4a1<a-30>) PMID:31623094; 6 more
- MAN1 (MAN1): implicated via orthology, IEA based on LEMD3 (Hsa)
- shi (shibire): implicated, CEA (P{TRiP.JF03133}unspecified) PMID:26090908
- Spn85F (Serpin 85F): marker via orthology, IEA based on SERPINF1 (Hsa)
- Tl (Toll): implicated, CEA (P{UAS-Tl.10b}unspecified) PMID:26090908

Further genes annotated to more specific terms (90):
Acer Ance Ance-2 Ance-3 Ance-4 Ance-5 AnxB9 Arpc2 arr ATP7 babo beta3GalTII beta4GalT7 boca C901 CG2852 CG31678 CG33061 CG4239 CG46385 CG5004 CG6938 cher Cht10 Cht7
Cht9 CrebA CtsL2 CtsL3 Dsp1 eg Ets21C Ets65A Fkbp14 Gpxl Grip hop Idgf1 Idgf2 Idgf3 Idgf4 Idgf5 Idgf6 kay KdelR Med Mpv17 Muc11A Muc12Ea Mvl
nec Pdi pll Plod Pvr S2P Sec24CD sm SmB snRNP-U1-70K snRNP-U1-C Sp1 SPARC Spn27A Spn28B Spn28Da Spn28Db Spn28Dc Spn28F Spn31A Spn38F Spn42Dd Spn43Aa Spn47C Spn53F
Spn55B Spn77Bb Spn77Bc Spn88Ea Spn88Eb stl stumps Tehao tld tok Toll-9 Top2 wg zip Zip99C
